mitral valve stenosis
Rattus norvegicus, Alliance of Genome Resources disease annotations

A mitral valve disease that is characterized by the narrowing of the orifice of the mitral valve of the heart.

Identifier: DOID:1754
Synonyms: mitral stenoses; mitral stenosis; mitral valve stenoses
Parent terms: is a mitral valve disease
Evidence codes: IEA electronic annotation

Associated genes (1):
- Il10 (interleukin 10): marker via orthology, IEA based on IL10 (Hsa)
